berylliosis
Saccharomyces cerevisiae S288C, Alliance of Genome Resources disease annotations

A pneumoconiosis that involves allergic response located in lungs caused by inhalation of beryllium compounds.

Identifier: DOID:10322
Synonyms: beryllioses; beryllium disease; beryllium poisoning
Parent terms: is a respiratory allergy; is a pneumoconiosis
Evidence codes: IEA electronic annotation

Associated genes (1):
- HMX1 (Hmx1p): marker via orthology, IEA based on HMOX1 (Hsa)
